Organism: Homo sapiens
Source: MSigDB 2026.2.Hs, GO biological process

Members (320):
AGER, AHR, AIRE, AP1G1, ARG1, ARID5A, ARL8B, ARRB2, AZGP1, B2M, BATF, BTK, BTLA, BTN3A2, BTN3A3, C1QA, C1QB, C1QC, C1R, C1S, C2, C3, C4A, C4BPA, C4BPB,
C5, CADM1, CALHM6, CARD9, CCR2, CCR6, CD160, CD19, CD1A, CD1B, CD1C, CD1D, CD1E, CD2, CD226, CD27, CD274, CD40, CD40LG, CD46, CD55, CD7, CD70, CD74, CD80,
CD81, CD8A, CEACAM1, CEBPG, CLC, CLCF1, CLEC12B, CLEC2A, CLNK, CORO1A, CR1, CR1L, CR2, CRK, CRTAM, CSF2RB, CTSC, CTSH, CYRIB, DENND1B, EMP2, EXOSC3, EXOSC6, FADD, FBXO38,
FCER1A, FCER1G, FCER2, FCGR1A, FCGR1BP, FCGR2A, FCGR2B, FCGR2C, FCGR3A, FCGR3B, FCMR, FCRLB, FOXJ1, FOXP3, FUT7, FZD5, GATA3, GNL1, GRB2, GSDMB, GZMB, HAVCR2, HCST, HFE, HLA-A,
HLA-B, HLA-C, HLA-DRA, HLA-DRB1, HLA-DRB3, HLA-E, HLA-F, HLA-G, HLA-H, HMCES, HMGB1, HSPD1, IFNA2, IFNB1, IGHA1, IGHA2, IGHD, IGHE, IGHG1, IGHG2, IGHG3, IGHG4, IGHV1-18, IGHV1-24, IGHV1-3,
IGHV1-45, IGHV1-58, IGHV1-69, IGHV1-69-2, IGHV1-69D, IGHV2-26, IGHV2-5, IGHV2-70, IGHV2-70D, IGHV3-11, IGHV3-13, IGHV3-15, IGHV3-16, IGHV3-20, IGHV3-21, IGHV3-23, IGHV3-30, IGHV3-33, IGHV3-35, IGHV3-38, IGHV3-43, IGHV3-48, IGHV3-49, IGHV3-53, IGHV3-64,
IGHV3-64D, IGHV3-66, IGHV3-7, IGHV3-72, IGHV3-73, IGHV3-74, IGHV4-28, IGHV4-31, IGHV4-34, IGHV4-39, IGHV4-4, IGHV4-59, IGHV4-61, IGHV5-10-1, IGHV5-51, IGHV6-1, IGHV7-4-1, IGHV7-81, IGHV8-51-1, IGKC, IGLC1, IGLC2, IGLC3, IGLC6, IGLC7,
IGLL1, IGLL5, IL10, IL12A, IL12B, IL12RB1, IL18, IL18R1, IL1B, IL1R1, IL21, IL21R, IL23A, IL23R, IL2RB, IL2RG, IL4, IL40, IL4I1, IL6, IL9R, INPP5D, JAG1, KIF5B, KIR2DL4,
KIR3DL1, KLHL22, KLRB1, KLRC1, KLRC2, KLRC3, KLRC4, KLRC4-KLRK1, KLRD1, KLRF2, KLRK1, KMT5B, KMT5C, LAG3, LAMP1, LEP, LGALS9, LIG4, LILRB1, LILRB4, LYST, MAD2L2, MALT1, MAP3K7, MAPK3,
MICA, MLH1, MR1, MSH2, MSH6, MYO1G, NBN, NCKAP1L, NCR1, NCR3, NECTIN2, NECTIN4, NFKBIZ, NKG7, NLRP3, NMU, PARP3, PAXIP1, PCYT1A, PDCD1, PIK3C3, PIK3CB, PIK3R1, PIK3R6, PLEKHM2,
PMS2, PRF1, PRKAA1, PRKCZ, PTPRC, PVR, RAET1E, RAET1G, RAET1L, RASGRP1, RASGRP4, RFTN1, RIF1, RIPK3, RNF168, RNF8, RSAD2, SANBR, SCART1, SECTM1, SERPINB4, SERPINB9, SH2D1B, SHLD1, SHLD2,
SHLD3, SLA2, SLAMF1, SLAMF6, SLAMF7, SLC15A4, SLC22A13, SMAD7, SNAP23, STX11, STX7, STXBP2, SUPT6H, SUSD4, TBX21, TFRC, TGFB1, TIGIT, TLR8, TNFRSF14, TNFRSF1B, TNFSF13, TNFSF4, TP53BP1, TRAF2,
TRAF3IP2, TRAF6, TREM2, TRPM4, TUBB, TUBB4B, TYROBP, UFL1, ULBP1, ULBP2, ULBP3, USP5, VAMP7, VAMP8, VAV1, WAS, XCL1, YWHAG, ZBTB1, ZP3

Gene list: GOBP_LYMPHOCYTE_MEDIATED_IMMUNITY
lymphocyte mediated immunity
Exact source: GO:0002449
